# Congenital Omphalocele

Organism: Homo sapiens
Source: Enrichr library GeDiPNet 2023
Set type: genes associated with a disease
Resource: http://gedipnet.bicnirrh.res.in/

Genes (64):
- ACTG2 (actin gamma 2, smooth muscle)
- ADNP (activity dependent neuroprotector homeobox)
- BHLHA9 (basic helix-loop-helix family member a9)
- CD96 (CD96 molecule)
- CDKN1C (cyclin dependent kinase inhibitor 1C)
- CEP120 (centrosomal protein 120)
- CHD7 (chromodomain helicase DNA binding protein 7)
- CHRNA7 (cholinergic receptor nicotinic alpha 7 subunit)
- CHUK (component of inhibitor of nuclear factor kappa B kinase complex)
- COL11A1 (collagen type XI alpha 1 chain)
- COL11A2 (collagen type XI alpha 2 chain)
- DACT1 (dishevelled binding antagonist of beta catenin 1)
- DYNC2H1 (dynein cytoplasmic 2 heavy chain 1)
- DYNC2I1 (dynein 2 intermediate chain 1)
- DYNC2I2 (dynein 2 intermediate chain 2)
- FGFR1 (fibroblast growth factor receptor 1)
- FLNA (filamin A)
- FLNB (filamin B)
- FRAS1 (Fraser extracellular matrix complex subunit 1)
- FREM1 (FRAS1 related extracellular matrix 1)
- FREM2 (FRAS1 related extracellular matrix 2)
- GJB2 (gap junction protein beta 2)
- GPC3 (glypican 3)
- GPC4 (glypican 4)
- GRIP1 (glutamate receptor interacting protein 1)
- H19 (H19 imprinted maternally expressed transcript)
- H19-ICR
- HIC1 (HIC ZBTB transcriptional repressor 1)
- HOXD13 (homeobox D13)
- HYLS1 (HYLS1 centriolar and ciliogenesis associated)
- IFT80 (intraflagellar transport 80)
- IFT81 (intraflagellar transport 81)
- IGF2 (insulin like growth factor 2)
- ISL1 (ISL LIM homeobox 1)
- KCNQ1 (potassium voltage-gated channel subfamily Q member 1)
- KCNQ1OT1 (KCNQ1 opposite strand/antisense transcript 1)
- LBR (lamin B receptor)
- LMOD1 (leiomodin 1)
- LRP2 (LDL receptor related protein 2)
- MASP1 (MBL associated serine protease 1)
- MBTPS2 (membrane bound transcription factor peptidase, site 2)
- MKS1 (MKS transition zone complex subunit 1)
- MMP14 (matrix metallopeptidase 14)
- MMP2 (matrix metallopeptidase 2)
- MYH11 (myosin heavy chain 11)
- MYLK (myosin light chain kinase)
- NEK9 (NIMA related kinase 9)
- NFIX (nuclear factor I X)
- NXN (nucleoredoxin)
- PAFAH1B1 (platelet activating factor acetylhydrolase 1b regulatory subunit 1)
- PCSK5 (proprotein convertase subtilisin/kexin type 5)
- PIGN (phosphatidylinositol glycan anchor biosynthesis class N)
- PLOD1 (procollagen-lysine,2-oxoglutarate 5-dioxygenase 1)
- PORCN (porcupine O-acyltransferase)
- RAB23 (RAB23, member RAS oncogene family)
- SEMA3E (semaphorin 3E)
- SPECC1L (sperm antigen with calponin homology and coiled-coil domains 1 like)
- THRA (thyroid hormone receptor alpha)
- TP63 (tumor protein p63)
- TSHB (thyroid stimulating hormone subunit beta)
- TTC7A (tetratricopeptide repeat domain 7A)
- TWIST2 (twist family bHLH transcription factor 2)
- WDR35 (WD repeat domain 35)
- YWHAE (tyrosine 3-monooxygenase/tryptophan 5-monooxygenase activation protein epsilon)
